Organism: Homo sapiens
Source: Orphanet rare diseases and associated genes

Associated genes (2):
- CLCF1 (cardiotrophin like cytokine factor 1): disease-causing germline mutation(s), PMID:20400119 PMID:21370513
- CRLF1 (cytokine receptor like factor 1): disease-causing germline mutation(s), PMID:17436252 PMID:21370513

Disease: Crisponi syndrome
Crisponi syndrome (CS) is a severe disorder characterized by muscular contractions at birth, intermittent hyperthermia, facial abnormalities and camptodactyly.
Identifier: ORPHA:1545
Parent terms: is a Cold-induced sweating syndrome-hyperthermia spectrum
